Gene list: PMC8767007-Table 1.XLSX-DOWN CKD-GSE15072
Species: Homo sapiens
Database: Enrichr library Rummagene signatures
Study: PMC8767007, GSE15072
Set type: gene sets mined from supplementary tables of open-access papers
Resource: https://rummagene.com/

Labelled down (34):
CXCR2 TNFRSF10C R3HDM4 EPB42 HBG1 CHI3L1 SELENBP1 DMTN ADIPOR1 PDZK1IP1 CXCR1 SLC6A8 GYPE HBQ1 MME HBB KCNJ2 TNFRSF10A CCR3 HBG2 GYPB FKBP8 TNFRSF10D TNFRSF10B GYPA
FCGR3A HBE1 SLC25A37 SNCA FCGR3B DEFA5 HBD SLC4A1 ALAS2
